Organism: Homo sapiens
Source: miEAA, miRPathDB GO Biological process mature

microRNAs (3):
- hsa-miR-148a-3p
- hsa-miR-152-3p
- hsa-miR-505-5p

microRNA set: transforming growth factor beta activation
